Gene set: peroxisome
Species: Homo sapiens
Database: Harmonizome dataset GO Cellular Component Annotations 2015
Description: A small organelle enclosed by a single membrane, and found in most eukaryotic cells. Contains peroxidases and other enzymes involved in a variety of metabolic processes including free radical detoxification, lipid catabolism and biosynthesis, and hydrogen peroxide metabolism. (Gene Ontology, GO_0005777)
Link: http://amigo.geneontology.org/amigo/term/GO:0005777
Set type: cellular component

Genes (98):
- HSDL2 (hydroxysteroid dehydrogenase like 2)
- ACBD5 (acyl-CoA binding domain containing 5)
- AGXT (alanine--glyoxylate aminotransferase)
- ABCD2 (ATP binding cassette subfamily D member 2)
- PEX3 (peroxisomal biogenesis factor 3)
- PEX11A (peroxisomal biogenesis factor 11 alpha)
- IDH1 (isocitrate dehydrogenase (NADP(+)) 1)
- XDH (xanthine dehydrogenase)
- MARF1 (meiosis regulator and mRNA stability factor 1)
- PEX12 (peroxisomal biogenesis factor 12)
- PTGR3 (prostaglandin reductase 3)
- PIPOX (pipecolic acid and sarcosine oxidase)
- HSD17B4 (hydroxysteroid 17-beta dehydrogenase 4)
- MFF (mitochondrial fission factor)
- ISOC1 (isochorismatase domain containing 1)
- CROT (carnitine O-octanoyltransferase)
- BAAT (bile acid-CoA:amino acid N-acyltransferase)
- PEX14 (peroxisomal biogenesis factor 14)
- ABCD1 (ATP binding cassette subfamily D member 1)
- PEX13 (peroxisomal biogenesis factor 13)
- CAT (catalase)
- SLC25A17 (solute carrier family 25 member 17)
- AKAP11 (A-kinase anchoring protein 11)
- PEX1 (peroxisomal biogenesis factor 1)
- PNPLA8 (patatin like domain 8, phospholipase A2)
- NUDT12 (nudix hydrolase 12)
- TMEM135 (transmembrane protein 135)
- MYO5A (myosin VA)
- ACOXL (acyl-CoA oxidase like)
- PRDX5 (peroxiredoxin 5)
- FIS1 (fission, mitochondrial 1)
- TYSND1 (trypsin like peroxisomal matrix peptidase 1)
- NUDT19 (nudix hydrolase 19)
- IDI2 (isopentenyl-diphosphate delta isomerase 2)
- PECR (peroxisomal trans-2-enoyl-CoA reductase)
- PXMP4 (peroxisomal membrane protein 4)
- GBF1 (golgi brefeldin A resistant guanine nucleotide exchange factor 1)
- PHYH (phytanoyl-CoA 2-hydroxylase)
- HAO2 (hydroxyacid oxidase 2)
- STING1 (stimulator of interferon response cGAMP interactor 1)
- PEX5 (peroxisomal biogenesis factor 5)
- ACOT4 (acyl-CoA thioesterase 4)
- NUDT7 (nudix hydrolase 7)
- DDO (D-aspartate oxidase)
- MIEF2 (mitochondrial elongation factor 2)
- EHHADH (enoyl-CoA hydratase and 3-hydroxyacyl CoA dehydrogenase)
- MVK (mevalonate kinase)
- CRAT (carnitine O-acetyltransferase)
- SOD1 (superoxide dismutase 1)
- ABCD3 (ATP binding cassette subfamily D member 3)
- FAR1 (fatty acyl-CoA reductase 1)
- ABCD4 (ATP binding cassette subfamily D member 4)
- ACAD11 (acyl-CoA dehydrogenase family member 11)
- DNM1L (dynamin 1L)
- URAD (ureidoimidazoline (2-oxo-4-hydroxy-4-carboxy-5-) decarboxylase)
- PMVK (phosphomevalonate kinase)
- TKT (transketolase)
- DHRS4 (dehydrogenase/reductase 4)
- MTARC2 (mitochondrial amidoxime reducing component 2)
- IDE (insulin degrading enzyme)
- ACOX3 (acyl-CoA oxidase 3, pristanoyl)
- PXT1 (peroxisomal testis enriched protein 1)
- MVD (mevalonate diphosphate decarboxylase)
- GNPAT (glyceronephosphate O-acyltransferase)
- PEX6 (peroxisomal biogenesis factor 6)
- AGPS (alkylglycerone phosphate synthase)
- PEX11B (peroxisomal biogenesis factor 11 beta)
- AMACR (alpha-methylacyl-CoA racemase)
- VIM (vimentin)
- MUL1 (mitochondrial E3 ubiquitin protein ligase 1)
- SZT2 (SZT2 subunit of KICSTOR complex)
- PEX16 (peroxisomal biogenesis factor 16)
- PEX26 (peroxisomal biogenesis factor 26)
- ACAA1 (acetyl-CoA acyltransferase 1)
- NOS2 (nitric oxide synthase 2)
- HMGCL (3-hydroxy-3-methylglutaryl-CoA lyase)
- MLYCD (malonyl-CoA decarboxylase)
- SERHL2 (serine hydrolase like 2)
- PEX19 (peroxisomal biogenesis factor 19)
- HAO1 (hydroxyacid oxidase 1)
- PEX11G (peroxisomal biogenesis factor 11 gamma)
- SCP2 (sterol carrier protein 2)
- ACOX1 (acyl-CoA oxidase 1)
- DAO (D-amino acid oxidase)
- HACL1 (2-hydroxyacyl-CoA lyase 1)
- MPV17 (mitochondrial inner membrane protein MPV17)
- FAR2 (fatty acyl-CoA reductase 2)
- TRIM37 (tripartite motif containing 37)
- MIEF1 (mitochondrial elongation factor 1)
- AOC1 (amine oxidase copper containing 1)
- PEX7 (peroxisomal biogenesis factor 7)
- EPHX2 (epoxide hydrolase 2)
- ACOX2 (acyl-CoA oxidase 2)
- ECH1 (enoyl-CoA hydratase 1)
- IDI1 (isopentenyl-diphosphate delta isomerase 1)
- PEX10 (peroxisomal biogenesis factor 10)
- GSTK1 (glutathione S-transferase kappa 1)
- LONP2 (lon peptidase 2, peroxisomal)
